isoursodeoxycholate 7-beta-dehydrogenase (NAD+) activity
Bos taurus, Gene Ontology annotations

Catalysis of the reaction: 3-beta,7-beta-dihydroxy-5-beta-cholan-24-oate + NAD+ = 3-beta-hydroxy-7-oxo-5-beta-cholan-24-oate + H+ + NADH.

Identifier: GO:0106282
Parent terms: is a steroid dehydrogenase activity, acting on the CH-OH group of donors, NAD or NADP as acceptor
Aspect: molecular function
Evidence codes: IEA electronic annotation; ISS sequence or structural similarity

Genes annotated directly (1):
- HSD17B10 (hydroxysteroid 17-beta dehydrogenase 10): enables, IEA; ISS
